Organism: Homo sapiens
Source: Harmonizome dataset PFOCR Pathway Figure Associations 2023
Set type: pathway

Genes (19):
- FADS2 (fatty acid desaturase 2)
- LPIN1 (lipin 1)
- SOAT1 (sterol O-acyltransferase 1)
- ALOX15B (arachidonate 15-lipoxygenase type B)
- PPARA (peroxisome proliferator activated receptor alpha)
- THRSP (thyroid hormone responsive)
- HSD3B1 (hydroxy-delta-5-steroid dehydrogenase, 3 beta- and steroid delta-isomerase 1)
- CYP1B1 (cytochrome P450 family 1 subfamily B member 1)
- KIN (Kin17 DNA and RNA binding protein)
- ELOVL3 (ELOVL fatty acid elongase 3)
- CRAT (carnitine O-acetyltransferase)
- ESR2 (estrogen receptor 2)
- FASN (fatty acid synthase)
- ACSBG1 (acyl-CoA synthetase bubblegum family member 1)
- AGPAT1 (1-acylglycerol-3-phosphate O-acyltransferase 1)
- ACOT2 (acyl-CoA thioesterase 2)
- FADS1 (fatty acid desaturase 1)
- GAL (galanin and GMAP prepropeptide)
- INSIG1 (insulin induced gene 1)

Gene set: PMC2783967__F6
Global Gene Expression Analysis Reveals Evidence for Decreased Lipid Biosynthesis and Increased Innate Immunity in Uninvolved Psoriatic Skin (Pathway Figure Optical Character Recognition, )
Study: PMC2783967
Link: https://pfocr.wikipathways.org/figures/PMC2783967__F6.html
